# toxic substance binding

Organism: Canis lupus familiaris
Source: Gene Ontology annotations
Aspect: molecular function
Evidence codes: IEA electronic annotation; ISS sequence or structural similarity

Binding to a toxic substance, a poisonous substance that causes damage to biological systems.

Genes annotated directly (4):
- A4GALT (alpha 1,4-galactosyltransferase): enables, IEA
- ALB (albumin): enables, ISS
- EPHX2 (epoxide hydrolase 2): enables, IEA
- TMEM181 (transmembrane protein 181): enables, IEA

Identifier: GO:0015643
Parent terms: is a binding
